Organism: Drosophila melanogaster
Source: Gene Ontology annotations
Aspect: biological process
Evidence codes: IBA biological aspect of ancestor; IDA direct assay; IMP mutant phenotype; ISS sequence or structural similarity; NAS non-traceable author statement

Genes annotated directly (30):
- ago (archipelago): involved in, IMP PMID:19285057
- CG11779 (uncharacterized protein): involved in, IMP PMID:18653470
- CG9231 (uncharacterized protein): involved in, ISS
- CHES-1-like (Checkpoint suppressor 1-like): involved in, IMP PMID:18653470
- eIF1 (eukaryotic translation initiation factor 1): involved in, IMP PMID:18653470
- eIF2Bbeta (eukaryotic translation initiation factor 2B subunit beta): involved in, IMP PMID:18653470
- eIF2Bgamma (eukaryotic translation initiation factor 2B subunit gamma): involved in, IMP PMID:18653470
- Eip93F (Ecdysone-induced protein 93F): involved in, IMP PMID:18653470
- gig (gigas): involved in, IMP PMID:18653470
- Hph (HIF prolyl hydroxylase): involved in, IMP PMID:11598268; IBA
- Hr4 (Hormone receptor 4): involved in, IMP PMID:18653470
- IKKbeta (I-kappaB kinase beta): involved in, IMP PMID:24993778
- Letm1 (Leucine zipper and EF-hand containing transmembrane protein 1): involved in, IMP PMID:18653470
- MESR4 (Misexpression suppressor of ras 4): involved in, IMP PMID:18653470
- mir-190 (mir-190 stem loop): involved in, IDA PMID:27223464
- Mrtf (Myocardin-related transcription factor): involved in, IMP PMID:18653470
- msi (musashi): involved in, IMP PMID:18653470
- Phb1 (Prohibitin 1): involved in, IMP PMID:18653470
- Pmm2 (Phosphomannomutase type 2): involved in, IMP PMID:18653470
- Ptp61F (Protein tyrosine phosphatase 61F): involved in, IMP PMID:18653470
- SH3PX1 (SH3 and PX domain containing 1): involved in, IMP PMID:18653470
- sima (similar): involved in, IDA PMID:12215541; IDA PMID:16278294; NAS PMID:16278294; IMP PMID:19285057; 3 more
- Srlp (Spliceosome-ribosome linker protein): involved in, IMP PMID:18653470
- tgo (tango): involved in, IDA PMID:16278294; NAS PMID:16278294
- Tim9b (Translocase of inner membrane 9b): involved in, IMP PMID:18653470
- Tom40 (Translocase of outer membrane 40): involved in, IMP PMID:18653470
- Tsc1 (Tsc1): involved in, IMP PMID:18653470
- Ulp1 (Ulp1): involved in, IMP PMID:18653470
- Upf1 (Upf1 RNA helicase): involved in, IMP PMID:18653470
- Vha68-1 (Vacuolar H[+] ATPase 68kD subunit 1): involved in, IMP PMID:18653470

Complexes and other annotated entities (1):
- Hypoxia-inducible transcription factor complex: involved in, NAS PMID:16278294

GO term: cellular response to hypoxia
Any process that results in a change in state or activity of a cell (in terms of movement, secretion, enzyme production, gene expression, etc.) as a result of a stimulus indicating lowered oxygen tension. Hypoxia, defined as a decline in O2 levels below normoxic levels of 20.8 - 20.95%, results in metabolic adaptation at both the cellular and organismal level.
Identifier: GO:0071456
Synonyms: cellular response to hypoxic stress; cellular response to lowered oxygen tension
Parent terms: is a response to hypoxia; is a cellular response to stress; is a cellular response to decreased oxygen levels
